succinate-semialdehyde dehydrogenase (NAD+) activity
Mus musculus, Gene Ontology annotations

Catalysis of the reaction: succinate semialdehyde + NAD+ + H2O = succinate + NADH + H+.

Identifier: GO:0004777
Parent terms: is a aldehyde dehydrogenase (NAD+) activity; is a succinate-semialdehyde dehydrogenase [NAD(P)+] activity
Aspect: molecular function
Evidence codes: IBA biological aspect of ancestor; IEA electronic annotation; IMP mutant phenotype; ISA sequence alignment; ISO sequence orthology; ISS sequence or structural similarity

Genes annotated directly (3):
- Aldh2 (aldehyde dehydrogenase 2, mitochondrial): enables, IEA
- Aldh5a1 (aldhehyde dehydrogenase family 5, subfamily A1): enables, IMP (part of GABA shunt) PMID:11544478; IEA; ISS; IBA; 1 more
- Suclg2 (succinate-Coenzyme A ligase, GDP-forming, beta subunit): enables, ISA PMID:9765291
